Disease: retinitis pigmentosa 38
Species: Homo sapiens
Database: Rat Genome Database disease ontology annotations
Description: A retinitis pigmentosa that has material basis in mutation in the MERTK gene on chromosome 2q13.
Identifier: DOID:0110367
Synonyms: progressive retinal atrophy, MERTK-related; ROD-CONE DYSTROPHY, CHILDHOOD-ONSET; RP38
Parent terms: is a autosomal recessive disease; is a retinitis pigmentosa
Evidence codes: IAGP association of genotype and phenotype

Genes annotated directly (1):
- MERTK (MER proto-oncogene, tyrosine kinase): IAGP from ClinVar; IAGP from OMIM; IAGP from ClinVar PMID:11062461; 9 more
